Compound: Reboxetine
Species: Homo sapiens
Database: DSigDB
Evidence: PubChem bioassay activity

Targets (2):
- CYP3A4 (cytochrome P450 family 3 subfamily A member 4): Potency 10.0 uM
- MAPT (microtubule associated protein tau)
